# Absent cupid's bow

Organism: Homo sapiens
Source: Human Phenotype Ontology gene annotations

Lack of paramedian peaks and median notch of the upper lip vermilion.

Genes with this phenotype in their diseases (4):
- CEP295 (centrosomal protein 295): Seckel syndrome 11 (OMIM:620767, 1/4)
- DDX59 (DEAD-box helicase 59): Orofaciodigital syndrome type 5 (ORPHA:2919, occasional)
- WAC (WW domain containing adaptor with coiled-coil): Facial dysmorphism-developmental delay-behavioral abnormalities syndrome due to 10p11.21p12.31 microdeletion (ORPHA:284169, occasional)
- WDR26 (WD repeat domain 26): Skraban-Deardorff syndrome (OMIM:617616, 11/15); Intellectual disability-seizures-abnormal gait-facial dysmorphism syndrome (ORPHA:513456, frequent)

Identifier: HP:0010800
Synonyms: Agenesis of cupid's bow; Failure of development of cupid's bow; Lack of cupid's bow; Missing cupid's bow
Parent terms: is a Abnormality of upper lip vermillion
